# X-linked lymphoproliferative disease due to XIAP deficiency

Organism: Homo sapiens
Source: Orphanet rare diseases and associated genes

A rare, genetic, primary immunodeficiency disorder characterized by an abnormal immune response to Epstein-Barr virus (EBV) infection, caused by hemizygous mutations in the X-linked XIAP gene, resulting in B cell lymphoproliferation and manifesting with various phenotypes which include EBV-driven hemophagocytic lymphohistiocytosis, hypogammaglobulinemia, recurrent splenomegaly, hepatitis, colitis, and intestinal bowel disease with features of Crohn's disease. Additional manifestations include variable auto-inflammatory symptoms such as uveitis, arthritis, skin abscesses, erythema nodosum, and nephritis. Neurological involvement is rare and lymphoma is never observed. Laboratory findings include normal or increased activated T cells, low or normal iNKT cells, and normal or reduced memory B cells.

Associated genes (1):
- XIAP (X-linked inhibitor of apoptosis): disease-causing germline mutation(s), PMID:20301580

Identifier: ORPHA:538934
Parent terms: is a Rare immune disease with inflammatory bowel disease; is a X-linked lymphoproliferative disease
